Organism: Homo sapiens
Source: Harmonizome dataset GO Biological Process Annotations 2023
Set type: biological process
Association: gene-biological process associations from curated gene annotations
Measurement: association by literature curation

Genes (4):
DCANP1, NEUROG1, PAX2, TIFAB

Set: vestibulocochlear nerve formation
The process that gives rise to the vestibulocochlear nerve. This process pertains to the initial formation of a structure from unspecified parts. This sensory nerve innervates the membranous labyrinth of the inner ear. The vestibular branch innervates the vestibular apparatus that senses head position changes relative to gravity. The auditory branch innervates the cochlear duct, which is connected to the three bony ossicles which transduce sound waves into fluid movement in the cochlea. (Gene Ontology, GO_0021650)
Link: http://amigo.geneontology.org/amigo/term/GO_0021650
